# GDP-mannose biosynthetic process

Organism: Saccharomyces cerevisiae S288C
Source: Gene Ontology annotations
Aspect: biological process
Evidence codes: IBA biological aspect of ancestor; IC inferred by curator; IDA direct assay; IEA electronic annotation; IMP mutant phenotype

The chemical reactions and pathways resulting in the formation of GDP-mannose, a substance composed of mannose in glycosidic linkage with guanosine diphosphate.

Genes annotated directly (3):
- PMI40 (mannose-6-phosphate isomerase PMI40): involved in, IMP PMID:1377774; IEA; IBA
- PSA1 (mannose-1-phosphate guanylyltransferase): involved in, IDA PMID:9195935; IMP PMID:9195935; IEA; IBA
- SEC53 (phosphomannomutase SEC53): involved in, IC PMID:3288631; IEA

Identifier: GO:0009298
Synonyms: GDP-mannose anabolism; GDP-mannose biosynthesis; GDP-mannose formation; GDP-mannose synthesis
Parent terms: is a nucleotide-sugar biosynthetic process; is a GDP-mannose metabolic process
